Organism: Homo sapiens
Source: DisGeNET, curated associations
Class: Disease or Syndrome

Associated genes (13):
- COLQ (collagen like tail subunit of asymmetric acetylcholinesterase): score 0.41; CTD; 1 papers
- ARHGAP15 (Rho GTPase activating protein 15): score 0.41; CTD; 2 papers
- NALF1 (NALCN channel auxiliary factor 1): score 0.41; CTD; 1 papers
- ABO (ABO, alpha 1-3-N-acetylgalactosaminyltransferase and alpha 1-3-galactosyltransferase): score 0.40; CTD; 1 papers
- BMPR1B (bone morphogenetic protein receptor type 1B): score 0.40; CTD; 1 papers
- ELN (elastin): score 0.40; CTD; 1 papers
- GTPBP1 (GTP binding protein 1): score 0.40; CTD; 1 papers
- GPR158 (G protein-coupled receptor 158): score 0.40; CTD; 1 papers
- SLC35F3 (solute carrier family 35 member F3): score 0.40; CTD; 1 papers
- ETFA (electron transfer flavoprotein subunit alpha): score 0.30; CTD; 1 papers
- SEM1 (SEM1 26S proteasome subunit): score 0.30; CTD; 1 papers
- FADD (Fas associated via death domain): score 0.30; CTD; 1 papers
- ISL2 (ISL LIM homeobox 2): score 0.30; CTD; 1 papers

Disease: Diverticular Diseases
UMLS: C4317009
